TERF1 (telomeric repeat binding factor 1)
Homo sapiens, ChEA3 tissue library, cervix

Content: genes co-expressed with the factor in samples of this tissue

Co-expressed genes (300):
RPL17-C18orf32, RNASE1, RNF175, THUMPD2, RASSF4, AP000568.2, HLA-DQB1, RBP7, ZNF613, RP11-62E14.2, RPS19P1, TREM2, RP11-52B19.1, AP1B1P1, NACA4P, TIMM8B, RP11-120J4.1, RPL30P5, CYTL1, FCGR1CP, APH1B, ADGRE1, RPL21P133, RP11-478H16.1, AF224669.3,
AC013429.4, RPS3AP35, RP11-235D19.2, ZNF723, TERF1P1, CTD-2651B20.2, RPS23P3, RP11-112N19.1, ARPC3P2, RPL35AP19, RP11-478B9.2, RP11-310A13.2, TERF1P3, AC093166.1, AP000641.1, TERF1P4, RP11-757G14.3, RP11-297B17.2, HMGB1P29, NRBF2P1, COX20P1, RPS17P13, UBE3AP2, RP1-313L4.4, RPL21P12,
RP11-696L21.2, CHORDC2P, RP11-51L5.2, AP000343.1, CRTAM, CTD-2370N5.3, RP11-288G3.3, RP11-7G12.1, RP11-781E19.1, RP1-228H13.2, RPS3AP4, RPL34P6, UBA52P3, RP11-701I24.1, RP11-32B5.1, FAM120A2P, RP13-383K5.4, TRAV27, RPL35AP26, HNRNPCP8, RPL21P17, RP11-366M4.1, RPL7P12, RP11-147K6.1, RP11-543B16.1,
CTD-2510F5.6, ASB15, ZNF728, YWHAZP2, RPL17P25, RP11-69M1.3, IBSP, KRABD1, RP11-1109M24.13, RPL26P35, SLC7A13, RPL10L, HMGB2P1, NDUFB5P1, TRGV8, RPLP1P13, RPL5P5, TLX1, RP11-395C3.1, YWHAZP5, RP11-864J10.2, ZNF534, RP5-1107A17.2, RPL13AP3, RP11-333A23.2,
RPS8P10, RPL7AP58, RPS6P16, MTATP8P1, TRIM63, LRRK2, TPM3P7, AC074117.13, CENPCP1, NPM1P12, RP11-983G14.3, RPL8P2, RHOXF2, AC093107.7, NPM1P21, HSPD1P5, PPIAL4F, RP11-288E14.2, MTND6P4, RPL37P23, RPS15AP1, RNF111, RPL34P21, RPL13P2, RPL26P37,
ZNF559-ZNF177, GPR26, KRT18P59, RPL19P20, RP11-80I15.1, FRG2B, SEPTIN7P7, MTCO1P24, RP11-311P8.2, RPL7AP11, ADAM3A, NLRC4, RPL4P3, CFAP68, RPS15P5, MERTK, RPS7P4, AC007365.4, CEP63, SNX29P1, RP11-591L14.1, AC006335.11, RP11-629B11.4, RPL34P31, GAB3,
GABRA1, MYL6P1, BTK, SRRM1P3, PON1, RPL9P28, SLC35A1, NANOGNB, HMGN2P6, RPS7P11, BRDT, SPINK2, F2RL2, RPL21P71, RP11-729L2.2, AIRE, RP11-157L10.1, RPL21P129, HSPD1P1, ZNF117, C19orf38, RP11-229A12.2, RP11-389O22.4, WNK3, CDC40,
RPS24P6, TXNDC17, RPL5P1, RP11-824M15.3, RP5-961K14.2, RPS4XP1, TCHP, TREX2, AC068657.2, ESF1, MTCO3P21, RP11-264F23.1, RP3-417G15.1, RP11-39C10.1, RPL12P16, ACOT13, RPS15AP25, RP11-832N8.1, RPL21P66, RP11-690D19.1, SULT1E1, SLC67A1-AS, CASP1P2, RP11-668G10.2, SRRM1,
RP11-864G5.1, C12orf71, AC009413.2, DLEU7, RPL35P5, RPL32P34, NALF1, RPL21P103, VENTXP4, RPL36AP26, RP3-507I15.1, ZNF684, DEGS2, RP11-465N4.2, AC008753.3, PIPSL, ARID4A, S1PR2, LILRB4, RPL5P8, TERF1P5, RP11-78H18.2, LAPTM5, RP11-466F5.9, APOC4-APOC2,
SGTB, FRG2, RNASEK-C17orf49, AC007969.5, RP11-85G20.1, RP11-571F15.3, RP11-685B14.1, HNRNPA1P35, HRH4, RPL21P120, RPL9P32, CIROZ, SHCBP1L, POLE4, AIMP1, ACOX3, CBLN2, RP11-538P18.1, RP11-302I18.1, RPL31P11, AC010468.1, GZMB, CTD-2248H3.1, MSNP1, MEIKIN,
CNTD1, AC007383.6, NDUFB6, RPS3AP49, ANAPC11, CEP162, LAX1, HLA-DRB5, ZNF486, RP11-524O24.2, RP11-296A18.5, PLA2G7, ST3GAL5, AC009302.2, ANKRD12, CLDN16, FCGR1A, BTN2A3P, RP11-347H15.5, DECR1, LSM5, TNFRSF17, PAG1, WIPF3, CSTB,
CD84, ZNF90P1, GP5, RP11-1072N2.2, SPI1, TEFM, RP11-864N7.2, NPM1P22, RP4-612B15.2, RP11-490K7.1, LSM6, MT1F, OOEP, RP4-641G12.4, RP11-146N23.1, WAS, RP11-624L12.1, GCSAML, NECAB2, ZNF90, RP11-812I20.2, L3MBTL4, RPL7P47, GTF3C6, RPS10P28
